Proliferative CD4+ T cell, Peripheral blood
Homo sapiens, CellMarker 2.0

Papers: Integrating single-cell sequencing data with GWAS summary statistics reveals CD16+monocytes and memory CD8+T cells involved in severe COVID-19. Genome medicine 2022 (PMID 35172892)
Tissue: Peripheral blood
Condition: normal

Marker genes (5):
- CD3D (CD3 delta subunit of T-cell receptor complex): experiment (PMID 35172892)
- CD3E (CD3 epsilon subunit of T-cell receptor complex): experiment (PMID 35172892)
- CD4 (CD4 molecule): experiment (PMID 35172892)
- MK167: experiment (PMID 35172892)
- TYMS (thymidylate synthetase): experiment (PMID 35172892)
